Relations of Homo sapiens CHMP3 in curated interaction databases, through Pathway Commons

CHMP3 interacts with AHR (BioGRID) [PMID 33961781]; ALDH1A3 (BioGRID) [PMID 33961781]; ANXA1 (BioGRID) [PMID 33961781]; APP (BioGRID) [PMID 21832049]; ARHGAP1 (BioGRID) [PMID 35831314]; ATP6V1A (IntAct) [PMID 21674799]; ATP6V1B1 (BioGRID) [PMID 21674799]; BMI1 (IntAct) [PMID 34316702]; BTF3 (BioGRID) [PMID 33644029]; C8orf33 (BioGRID) [PMID 33961781]; CERS2 (BioGRID) [PMID 33961781]; CGAS (BioGRID) [PMID 30471916]; CHMP1A (BioGRID) [PMID 35831314]; CHMP1B (BioGRID) [PMID 26344197]; CHMP2A (IntAct/DIP/BioGRID/HPRD) [PMID 16730941, 17159328, 19525971, 23051622, 35831314]; CHMP2B (IntAct/BioGRID/HPRD) [PMID 16730941, 23051622, 35831314]; CHMP4A (BioGRID) [PMID 14505570, 35831314]; CHMP4B (BIND/IntAct/BioGRID/HPRD) [PMID 14505570, 16730941, 23051622, 26344197, 26496610, 35831314]; CHMP4C (BioGRID) [PMID 35831314]; CHMP5 (IntAct/BioGRID) [PMID 28514442, 33961781, 35831314]; COL1A1 (BioGRID) [PMID 33961781]; CPXCR1 (BioGRID) [PMID 33961781]; CRABP2 (BioGRID) [PMID 33961781]; DAXX (IntAct/BioGRID) [PMID 26496610, 33961781]; FBXO7 (BioGRID) [PMID 27503909].
CHMP3 interacts with FGFR1OP2 (BioGRID) [PMID 33961781]; FOS (IntAct) [PMID 20195357]; GSX1 (BioGRID) [PMID 33961781]; HSPA13 (IntAct) [PMID 35914814]; IGFBP7 (BioGRID/HPRD) [PMID 11549700]; IVL (BioGRID) [PMID 33961781]; MEOX2 (BioGRID) [PMID 33961781]; MEPCE (IntAct/BioGRID) [PMID 26186194, 28514442, 33961781]; MILR1 (BioGRID) [PMID 33961781]; MYC (BioGRID) [PMID 35013218]; PCNA (IntAct) [PMID 26030842]; PNPLA1 (BioGRID) [PMID 33961781]; RAB11A (IntAct/BioGRID/HPRD) [PMID 16730941]; S100A7A (BioGRID) [PMID 33961781]; SERPINB2 (BioGRID) [PMID 33961781]; SERPINB4 (BioGRID) [PMID 33961781]; SIX2 (IntAct/BioGRID) [PMID 28514442, 33961781]; SMAD1 (BIND/IntAct/BioGRID/HPRD) [PMID 15231748]; SMAD4 (BioGRID) [PMID 33961781]; SMAD5 (BIND/IntAct/BioGRID/HPRD) [PMID 15231748]; SSUH2 (BioGRID) [PMID 33961781]; STAMBP (IntAct/DIP/BioGRID/HPRD) [PMID 16431367, 16730941, 16760479, 17146056, 17159328, 17261583 and 11 more]; STEEP1 (IntAct/BioGRID) [PMID 26186194, 28514442, 33961781]; TAGAP (BioGRID) [PMID 33961781]; TFG (IntAct/BioGRID) [PMID 26496610].
CHMP3 interacts with TNPO3 (IntAct/BioGRID/HPRD) [PMID 16730941]; TRERF1 (BioGRID) [PMID 33961781]; TTC19 (IntAct) [PMID 16730941]; TYMP (BioGRID) [PMID 33961781]; USP54 (IntAct) [PMID 19302785]; USP8 (IntAct) [PMID 19302785]; VAV2 (IntAct/BioGRID) [PMID 18654987]; VAX2 (IntAct/BioGRID) [PMID 26186194, 28514442, 33961781]; VIPAS39 (BioGRID) [PMID 33961781]; VPS33B (BioGRID) [PMID 33961781]; VPS4A (IntAct/DIP/BioGRID) [PMID 17146056, 21543490]; VTA1 (BioGRID) [PMID 21543490, 33961781]; ZBTB2 (BioGRID) [PMID 33961781]; ZIM2 (BioGRID) [PMID 33961781]; ZRANB1 (BioGRID) [PMID 35944360].
CHMP3 is in a complex with CHMP1A (IntAct/CORUM) [PMID 14519844, 14681455, 24034610, 24456136, 25150593, 26775243]; CHMP1B (IntAct/CORUM) [PMID 14519844, 14681455, 24034610, 24456136, 25150593, 26775243]; CHMP2A (IntAct/CORUM) [PMID 14519844, 14681455, 24034610, 24456136, 25150593, 26775243]; CHMP2B (IntAct/CORUM) [PMID 14519844, 14681455, 24034610, 24456136, 25150593, 26775243]; CHMP4A (IntAct/CORUM) [PMID 14519844, 14681455, 24034610, 24456136, 25150593, 26775243]; CHMP4B (IntAct/CORUM) [PMID 14519844, 14681455, 24034610, 24456136, 25150593, 26775243]; CHMP4C (IntAct/CORUM) [PMID 14519844, 14681455, 24034610, 24456136, 25150593, 26775243]; CHMP5 (IntAct/CORUM) [PMID 14519844, 14681455, 24034610, 24456136, 25150593, 26775243]; CHMP6 (IntAct/CORUM) [PMID 14519844, 14681455, 24034610, 24456136, 25150593, 26775243]; CHMP7 (IntAct) [PMID 14681455, 24034610, 24456136, 25150593, 26775243].